# ficolin-1-rich granule lumen

Organism: Homo sapiens
Source: Harmonizome dataset GO Cellular Component Annotations 2025
Set type: cellular component
Association: gene-cellular component associations from curated gene annotations
Measurement: association by literature curation

Genes (124):
- GNPDA1 (glucosamine-6-phosphate deaminase 1)
- CDA (cytidine deaminase)
- CAB39 (calcium binding protein 39)
- CTSB (cathepsin B)
- COMMD3 (COMM domain containing 3)
- PSMD3 (proteasome 26S subunit, non-ATPase 3)
- PSMD13 (proteasome 26S subunit, non-ATPase 13)
- GNS (glucosamine (N-acetyl)-6-sulfatase)
- ASAH1 (N-acylsphingosine amidohydrolase 1)
- DYNLT1 (dynein light chain Tctex-type 1)
- CDK13 (cyclin dependent kinase 13)
- APAF1 (apoptotic peptidase activating factor 1)
- PAFAH1B2 (platelet activating factor acetylhydrolase 1b catalytic subunit 2)
- FCN1 (ficolin 1)
- EEF1A1 (eukaryotic translation elongation factor 1 alpha 1)
- CSNK2B (casein kinase 2 beta)
- LOC112694756 (uncharaterized LOC112694756)
- JUP (junction plakoglobin)
- MMP9 (matrix metallopeptidase 9)
- GLB1 (galactosidase beta 1)
- PPIA (peptidylprolyl isomerase A)
- PSMC2 (proteasome 26S subunit, ATPase 2)
- DBNL (drebrin like)
- PDAP1 (PDGFA associated protein 1)
- C1orf35 (chromosome 1 open reading frame 35)
- ACLY (ATP citrate lyase)
- PSMD7 (proteasome 26S subunit, non-ATPase 7)
- PRDX4 (peroxiredoxin 4)
- PSMA5 (proteasome 20S subunit alpha 5)
- MVP (major vault protein)
- KPNB1 (karyopherin subunit beta 1)
- COTL1 (coactosin like F-actin binding protein 1)
- GMFG (glia maturation factor gamma)
- GSN (gelsolin)
- CTSS (cathepsin S)
- HSP90AA1 (heat shock protein 90 alpha family class A member 1)
- PSMD6 (proteasome 26S subunit, non-ATPase 6)
- CSTB (cystatin B)
- HSPA1A (heat shock protein family A (Hsp70) member 1A)
- ANKRD44 (ankyrin repeat domain 44)
- CTSD (cathepsin D)
- GUSB (glucuronidase beta)
- KCMF1 (potassium channel modulatory factor 1)
- PPIE (peptidylprolyl isomerase E)
- EEF2 (eukaryotic translation elongation factor 2)
- MNDA (myeloid cell nuclear differentiation antigen)
- HSPA8 (heat shock protein family A (Hsp70) member 8)
- TNFAIP6 (TNF alpha induced protein 6)
- PLPPR3 (phospholipid phosphatase related 3)
- LRG1 (leucine rich alpha-2-glycoprotein 1)
- IMPDH1 (inosine monophosphate dehydrogenase 1)
- CALML5 (calmodulin like 5)
- ACTR2 (actin related protein 2)
- CCT8 (chaperonin containing TCP1 subunit 8)
- MAPK14 (mitogen-activated protein kinase 14)
- PSMB1 (proteasome 20S subunit beta 1)
- COMMD9 (COMM domain containing 9)
- OSTF1 (osteoclast stimulating factor 1)
- SERPINA1 (serpin family A member 1)
- CRISPLD2 (cysteine rich secretory protein LCCL domain containing 2)
- LTA4H (leukotriene A4 hydrolase)
- IDH1 (isocitrate dehydrogenase (NADP(+)) 1)
- QPCT (glutaminyl-peptide cyclotransferase)
- BIN2 (bridging integrator 2)
- PSMD2 (proteasome 26S subunit ubiquitin receptor, non-ATPase 2)
- SRP14 (signal recognition particle 14)
- ALAD (aminolevulinate dehydratase)
- CST3 (cystatin C)
- ATG7 (autophagy related 7)
- FTH1 (ferritin heavy chain 1)
- HBB (hemoglobin subunit beta)
- MAPK1 (mitogen-activated protein kinase 1)
- APEH (acylaminoacyl-peptide hydrolase)
- A1BG (alpha-1-B glycoprotein)
- PGM2 (phosphoglucomutase 2)
- CTSZ (cathepsin Z)
- FGL2 (fibrinogen like 2)
- ACTR1B (actin related protein 1B)
- IMPDH2 (inosine monophosphate dehydrogenase 2)
- ILF2 (interleukin enhancer binding factor 2)
- PFKL (phosphofructokinase, liver type)
- CAND1 (cullin associated and neddylation dissociated 1)
- CANT1 (calcium activated nucleotidase 1)
- HSPA1B (heat shock protein family A (Hsp70) member 1B)
- GYG1 (glycogenin 1)
- HSPA6 (heat shock protein family A (Hsp70) member 6)
- YPEL5 (yippee like 5)
- PSMD11 (proteasome 26S subunit, non-ATPase 11)
- HMGB1 (high mobility group box 1)
- NME2 (NME/NM23 nucleoside diphosphate kinase 2)
- PPY (pancreatic polypeptide)
- ACTR10 (actin related protein 10)
- VCP (valosin containing protein)
- VCL (vinculin)
- PSMD14 (proteasome 26S subunit, non-ATPase 14)
- HUWE1 (HECT, UBA and WWE domain containing E3 ubiquitin protein ligase 1)
- GSTP1 (glutathione S-transferase pi 1)
- PYGL (glycogen phosphorylase L)
- PSMD12 (proteasome 26S subunit, non-ATPase 12)
- PGAM4 (phosphoglycerate mutase family member 4)
- KRT1 (keratin 1)
- XRCC6 (X-ray repair cross complementing 6)
- HOOK3 (hook microtubule tethering protein 3)
- GSDMD (gasdermin D)
- DDX3X (DEAD-box helicase 3 X-linked)
- TIMP2 (TIMP metallopeptidase inhibitor 2)
- PSMC3 (proteasome 26S subunit, ATPase 3)
- ARPC5 (actin related protein 2/3 complex subunit 5)
- AMPD3 (adenosine monophosphate deaminase 3)
- GLYAT (glycine-N-acyltransferase)
- CTSH (cathepsin H)
- PKM (pyruvate kinase M1/2)
- PIKFYVE (phosphoinositide kinase, FYVE-type zinc finger containing)
- DERA (deoxyribose-phosphate aldolase)
- HSP90AB1 (heat shock protein 90 alpha family class B member 1)
- PLEKHO2 (pleckstrin homology domain containing O2)
- S100A9 (S100 calcium binding protein A9)
- PSMB7 (proteasome 20S subunit beta 7)
- PSMA2 (proteasome 20S subunit alpha 2)
- PGM1 (phosphoglucomutase 1)
- CAPN1 (calpain 1)
- ALOX5 (arachidonate 5-lipoxygenase)
- AGL (amylo-alpha-1,6-glucosidase and 4-alpha-glucanotransferase)
- ALDOC (aldolase, fructose-bisphosphate C)

Link: http://amigo.geneontology.org/amigo/term/GO:1904813
